# dendritic transport

Organism: Homo sapiens
Source: SynGO expert annotations, shown on human orthologs

Genes annotated directly (2):
- KIF2A (kinesin family member 2A): (Intact tissue, Genetic transformation, Confocal) PMID 36733270
- RABGEF1 (RAB guanine nucleotide exchange factor 1): (Cultured neurons, Genetic transformation, RNAi / shRNA, Over-expression, Antibody, Confocal, IP + WB/MSMS, Y2H) PMID 23430262

Further genes annotated to more specific terms (17):
KIF3B, KIF21B, KIF5C, KIFAP3, WASF1, HNRNPU, KIF3A, PURA, RAB17, KIF1A, KIF17, STAU2, STAU1, SFPQ, SEPTIN9, KIF5A, FLOT2

Identifier: GO:0098935
Parent terms: under axo-dendritic transport
Child terms with annotated genes: anterograde dendritic transport (9); dendritic transport of mitochondrion (1); dendritic transport of ribonucleoprotein complex (6); retrograde dendritic transport (1)
